Phenotype: nucleus of the medial longitudinal fasciculus synencephalon
Species: Danio rerio
Database: ZFIN single-gene phenotypes, by affected structure or process
Description: Diencephalic nucleus that is part of the synencephalon, is located adjacent to the caudal commissure, and extends axons into the medial longitudinal fasciculus. From Neuroanatomy of the Zebrafish Brain.
Identifier: ZFA:0000941
Parent terms: is a diencephalic nucleus; part of synencephalon
Aspect: zebrafish anatomy

Genes whose perturbation gives this phenotype (1):
- spx (spexin hormone): (absent) spx<zf2090/zf2090> (AB) ZDB-PUB-171109-5
